GO term: SRP-dependent cotranslational protein targeting to membrane
Species: Candida albicans SC5314
Database: Gene Ontology annotations
Description: The targeting of proteins to a membrane that occurs during translation and is dependent upon two key components, the signal-recognition particle (SRP) and the SRP receptor. SRP is a cytosolic particle that transiently binds to the endoplasmic reticulum (ER) signal sequence in a nascent protein, to the large ribosomal unit, and to the SRP receptor in the ER membrane.
Identifier: GO:0006614
Synonyms: SRP-dependent cotranslational membrane targeting; SRP-dependent cotranslational protein-membrane targeting
Parent terms: is a cotranslational protein targeting to membrane; is a protein targeting to ER
Child terms with annotated genes: SRP-dependent cotranslational protein targeting to membrane, translocation (6); SRP-dependent cotranslational protein targeting to membrane, signal sequence recognition (1)
Aspect: biological process
Evidence codes: IBA biological aspect of ancestor; IEA electronic annotation

Genes annotated directly (2):
- CAALFM_C403930CA (RNA-binding signal recognition particle subunit): acts upstream of or within, IEA
- SRP101 (Signal recognition particle receptor subunit alpha): acts upstream of or within, IEA

Genes annotated directly: involved in, IBA (5):
- SEC63
- CAALFM_C101940CA (signal recognition particle subunit)
- CAALFM_C602470WA (signal recognition particle subunit)
- CAALFM_C306970WA (signal recognition particle subunit)
- CAALFM_C109280WA (uncharacterized protein)

Further genes annotated to more specific terms (6):
- CAALFM_CR01490CA (Arf family guanine nucleotide exchange factor)
- KAR2 (Hsp70 family ATPase)
- SEC61 (translocon subunit)
- SEC65 (RNA-binding signal recognition particle subunit)
- SRP54 (RNA-binding signal recognition particle subunit)
- SSH1 (Ssh1p)
